# phosphatidic acid transfer activity (GO:1990050)

Organism: Homo sapiens
Source: miEAA, GO Annotations indirect mature

microRNAs (134):
- hsa-miR-100-5p
- hsa-miR-106b-3p
- hsa-miR-1185-5p
- hsa-miR-1236-3p
- hsa-miR-126-3p
- hsa-miR-127-5p
- hsa-miR-1277-5p
- hsa-miR-1289
- hsa-miR-129-5p
- hsa-miR-133a-3p
- hsa-miR-140-3p
- hsa-miR-141-3p
- hsa-miR-142-3p
- hsa-miR-142-5p
- hsa-miR-153-5p
- hsa-miR-16-5p
- hsa-miR-186-3p
- hsa-miR-190a-3p
- hsa-miR-192-5p
- hsa-miR-200a-3p
- hsa-miR-2113
- hsa-miR-218-5p
- hsa-miR-22-3p
- hsa-miR-26b-5p
- hsa-miR-3134
- hsa-miR-3140-5p
- hsa-miR-3163
- hsa-miR-3198
- hsa-miR-335-5p
- hsa-miR-3652
- hsa-miR-3665
- hsa-miR-3680-3p
- hsa-miR-369-3p
- hsa-miR-374a-5p
- hsa-miR-374b-5p
- hsa-miR-3928-5p
- hsa-miR-410-3p
- hsa-miR-4294
- hsa-miR-4309
- hsa-miR-4430
- hsa-miR-4446-3p
- hsa-miR-4492
- hsa-miR-4498
- hsa-miR-450b-5p
- hsa-miR-4534
- hsa-miR-4635
- hsa-miR-4672
- hsa-miR-4678
- hsa-miR-4680-3p
- hsa-miR-4733-5p
- hsa-miR-4753-3p
- hsa-miR-4778-3p
- hsa-miR-4789-5p
- hsa-miR-487b-3p
- hsa-miR-488-3p
- hsa-miR-497-3p
- hsa-miR-5001-5p
- hsa-miR-5003-3p
- hsa-miR-5010-3p
- hsa-miR-5011-5p
- hsa-miR-507
- hsa-miR-5189-3p
- hsa-miR-526b-5p
- hsa-miR-548a-5p
- hsa-miR-548aa
- hsa-miR-548ab
- hsa-miR-548ad-5p
- hsa-miR-548ae-5p
- hsa-miR-548ak
- hsa-miR-548am-5p
- hsa-miR-548ap-3p
- hsa-miR-548ap-5p
- hsa-miR-548aq-5p
- hsa-miR-548ar-5p
- hsa-miR-548as-3p
- hsa-miR-548as-5p
- hsa-miR-548at-3p
- hsa-miR-548au-3p
- hsa-miR-548au-5p
- hsa-miR-548av-5p
- hsa-miR-548ay-3p
- hsa-miR-548ay-5p
- hsa-miR-548az-5p
- hsa-miR-548b-5p
- hsa-miR-548bb-5p
- hsa-miR-548c-3p
- hsa-miR-548c-5p
- hsa-miR-548d-3p
- hsa-miR-548d-5p
- hsa-miR-548h-5p
- hsa-miR-548i
- hsa-miR-548j-5p
- hsa-miR-548k
- hsa-miR-548l
- hsa-miR-548n
- hsa-miR-548o-5p
- hsa-miR-548t-3p
- hsa-miR-548t-5p
- hsa-miR-548v
- hsa-miR-548w
- hsa-miR-548y
- hsa-miR-557
- hsa-miR-559
- hsa-miR-5590-3p
- hsa-miR-5692b
- hsa-miR-5692c
- hsa-miR-580-5p
- hsa-miR-595
- hsa-miR-6083
- hsa-miR-615-3p
- hsa-miR-625-3p
- hsa-miR-648
- hsa-miR-651-3p
- hsa-miR-6511b-5p
- hsa-miR-6514-5p
- hsa-miR-6515-3p
- hsa-miR-6516-5p
- hsa-miR-657
- hsa-miR-6740-3p
- hsa-miR-6768-5p
- hsa-miR-6806-3p
- hsa-miR-6809-3p
- hsa-miR-6811-5p
- hsa-miR-7-5p
- hsa-miR-7158-5p
- hsa-miR-758-3p
- hsa-miR-762
- hsa-miR-7843-3p
- hsa-miR-8054
- hsa-miR-8070
- hsa-miR-8082
- hsa-miR-92a-3p
- hsa-miR-935
- hsa-miR-942-5p
